Disease: Charcot-Marie-Tooth disease type 2Y
Species: Mus musculus
Database: Alliance of Genome Resources disease annotations
Description: A Charcot-Marie-Tooth disease type 2 that has material basis in heterozygous mutation in the VCP gene on chromosome 9p13.
Identifier: DOID:0110168
Synonyms: autosomal dominant axonal Charcot-Marie-Tooth type 2Y; autosomal dominant Charcot-Marie-Tooth disease type 2 due to VCP mutation; CHARCOT-MARIE-TOOTH DISEASE, AXONAL, AUTOSOMAL DOMINANT, TYPE 2Y; Charcot-Marie-Tooth Disease, Axonal, Type 2Y; Charcot-Marie-Tooth neuropathy type 2Y; CMT2 due to VCP mutation
Parent terms: is a Charcot-Marie-Tooth disease type 2; is a autosomal dominant disease
Evidence codes: IEA electronic annotation

Associated genes (1):
- Vcp (valosin containing protein): implicated via orthology, IEA based on CDC48 (Sce), VCP (Hsa)
